PDC (Homo sapiens): relations recorded in MSigDB transcription factor motif sets

PDC has its expression controlled by GATA1; GFI1; HNF1A; HNF4A; LEF1; NR3C1; RXRA; VSX1.